Phenotype: absent palatal rugae
Species: Mus musculus
Database: Mouse Genome Informatics, Mammalian Phenotype annotations of single-gene genotypes
Description: absence of the transverse folds (ridges) of the mucosa located on the anterior third part of the secondary (hard) palate of most mammalian species
Identifier: MP:0013766
Synonyms: absent impressiones rugales; absent palatal ridge; absent palatine fold; absent palatine rugae; absent plica palatina transversa; absent plica palatinae transversae
Parent terms: is a abnormal palatal rugae morphology

Genes whose perturbation gives this phenotype (2):
- Fgf10 (fibroblast growth factor 10): Fgf10<tm1Wss>/Fgf10<tm1Wss> PMID:15199404
- Fgfr2 (fibroblast growth factor receptor 2): Fgfr2<tm1.1Dsn>/Fgfr2<tm1.1Dsn> PMID:15199404
